Parkinson's disease 6
Drosophila melanogaster, Alliance of Genome Resources disease annotations

An early-onset Parkinson's disease that has material basis in mutations in the PINK1 gene on chromosome 1p36.12.

Identifier: DOID:0060369
Synonyms: autosomal recessive early-onset Parkinson's disease 6; autosomal recessive early-onset Parkinson disease 6; early-onset Parkinson disease 6; PARK6; Parkinson disease 6; PINK1-related parkinsonism
Parent terms: is a autosomal recessive disease; is a early-onset Parkinson's disease; is a digenic disease
Evidence codes: IEA electronic annotation

Associated genes (4):
- CG7772 (uncharacterized protein): marker via orthology, IEA based on MTFP1 (Hsa)
- park (parkin): implicated, CEC (park<Δ21>|P{EP}park<1>) PMID:35313349; CEC (park<25>) PMID:35313349; CEC (P{UAS-park.SE}unspecified) PMID:35313349
- Pink1 (PTEN-induced putative kinase 1): implicated, CEC (Pink1<B9>) PMID:38236772; CEC (Pink1<5>) PMID:35313349; CEC (Pink1<B9>) PMID:33857132; 107 more | implicated via orthology, IEA based on PINK1 (Hsa), Pink1 (Mmu)
- Marf (Mitochondrial assembly regulatory factor): implicated, CEA (Pink1<B9>|P{KK105681}unspecified) PMID:29887339
